Organism: Homo sapiens
Source: Harmonizome dataset DisGeNET Gene-Disease Associations
Set type: disease
Association: gene-disease associations curated from genetic association studies
Measurement: genetic association by data aggregation from genome-wide association and other genetic association studies

Genes (12):
ABCA4, BACE1, CLN3, CNGB3, CSF3, CTSD, ESR1, GRB10, MAP2K7, NAMPT, RBP3, USH1C

Set: Retinal Toxicity
Link: https://www.disgenet.org/browser/0/1/0/C0877104
